Disease: dilated cardiomyopathy 2E
Species: Rattus norvegicus
Database: Rat Genome Database disease ontology annotations
Description: A dilated cardiomyopathy that is characterized by neonatal or early childhood onset of dilated cardiomyopathy, with rapid progression to cardiac failure and death unless patients undergo cardiac transplantation and that has material basis in homozygous or compound heterozygous mutation in the JPH2 gene on chromosome 20q13.
Identifier: DOID:0081161
Synonyms: CMD2E
Parent terms: is a autosomal recessive disease; is a dilated cardiomyopathy
Evidence codes: ISO sequence orthology

Genes annotated directly (1):
- Jph2 (junctophilin 2): ISO from OMIM; ISO from ClinVar PMID:22584458
